Organism: Gallus gallus
Source: Gene Ontology annotations
Aspect: biological process
Evidence codes: IBA biological aspect of ancestor; IEA electronic annotation

Genes annotated directly (1):
- EOMES (eomesodermin): involved in, IBA; IEA

GO term: CD8-positive, alpha-beta T cell differentiation involved in immune response
The process in which an antigenically naive CD8-positive, alpha-beta T cell acquires the specialized features of an effector, regulatory, or memory T cell as part of an immune response. Effector T cells include cells which provide T cell help or exhibit cytotoxicity towards other cells.
Identifier: GO:0002302
Parent terms: is a alpha-beta T cell activation involved in immune response; is a T cell differentiation involved in immune response; is a CD8-positive, alpha-beta T cell differentiation
